Organism: Mus musculus
Source: miEAA, GO Annotations mature

microRNAs (1):
- mmu-miR-873a-5p

microRNA set: negative regulation of programmed necrotic cell death (GO:0062099)
